# molt defect WBPhenotype:0000638

Organism: Caenorhabditis elegans
Source: WormEnrichr library Phenotypes WormBase 2018
Set type: genes associated with a phenotype

Genes (271):
pnk-4, rps-3, cchl-1, rps-27A, lir-1, ptr-14, vha-15, hmgs-1, mage-1, inpp-1, nhr-23, T19B10.2, rps-28, nas-37, ran-4, grd-7, ifb-1, vps-11, top-1, glp-4, rps-3A, copz-1, stc-1, rme-8, hog-1,
C42D8.13, ifc-2, ins-17, mog-7, F49C12.12, ptr-18, mlt-11, acn-1, mup-4, ptr-8, E02D9.1, elpc-2, F33D11.10, let-19, let-711, vps-37, rps-16, ceh-6, vha-8, ptr-23, rpl-31, lrp-1, lag-1, vha-11, rps-14,
bli-3, cbp-1, ptr-13, prp-8, sor-1, ptr-3, mlt-10, adr-1, R06A10.1, unc-52, pdi-6, vha-3, pfs-2, bli-4, ptr-16, snr-6, grd-1, rpl-36A, grd-8, srxa-3, ptc-3, ptr-6, Y61A9LA.5, elo-5, rab-1,
vps-32.1, plrg-1, pat-12, mlt-7, ptr-22, mam-1, vha-4, tfg-1, prp-31, glf-1, smgl-1, tag-297, fbn-1, ptr-21, let-805, cdt-2, T25B9.9, bli-5, bed-3, rps-6, R06A10.5, fln-2, srd-16, prp-9, sec-20,
rpl-14, hasp-2, ptr-20, sluh-7, vps-32.2, rpl-15, rpsa-1, eif-4A3, rpl-32, T19A5.3, pyr-1, crim-1, rpl-27, dpy-23, skp-1, tax-4, pros-1, rpl-18, C37C3.2, dnj-25, rab-5, icd-2, rnh-1.0, anc-1, snr-5,
rab-7, spcs-2, nssp-7, grd-3, spcs-3, mlt-9, ptr-4, F55A3.7, noah-1, vps-24, lin-41, arf-5, duox-2, nbs-1, dyn-1, cars-2, bus-8A, F42A8.1, dre-1, atad-3, sec-11, rbd-1, let-858, rps-15A, dmd-5,
let-7, vha-19, eas-1, lin-12, pccb-1, bus-8, qua-1, grd-4, cars-1, spt-16, sru-12, ndub-8, wrt-1, wrt-2, K06A4.6, ptr-2, wrt-4, mdt-28, pas-1, subs-4, srt-52, rps-23, rpl-23, paxt-1, C05G5.7,
sand-1, cel-1, calu-1, nas-36, vab-19, smg-6, snap-1, lev-11, grd-2, kin-2, ptr-1, cdc-5L, rpn-7, srxa-6, vps-45, snu-66, uaf-2, gsp-2, let-92, wrt-5, pod-2, egl-18, F13E6.2, dpy-22, alg-1,
vha-5, grd-9, adt-2, rbm-22, bli-1, mlt-8, slc-9B.1, cpz-1, ptr-12, F53G12.4, cacn-1, nhr-25, sar-1, ptr-5, egal-1, cuti-1, eftu-2, hgrs-1, sec-23, srxa-1, sec-61.G, dab-1, sca-1, clc-1, mog-5,
K09E4.1, T07D10.1, syf-3, ptc-1, E03H4.8, sly-1, smn-1, copd-1, lin-29, lron-9, mua-6, ZK686.3, grd-5, xrn-2, pas-7, pst-1, isy-1, Y49E10.4, mog-4, mgrn-1, cdk-2, F32D8.13, F38A1.8, vps-4, imb-3,
mfap-1, grd-10, ptr-10, imp-2, rps-21, 21ur-15445, wrt-6, rps-11, noah-2, vha-9, rps-10, pbs-5, sftb-2, C23G10.10, apl-1, pan-1, rps-19, pas-6, B0348.1, T01C3.11, prp-6
